# trophoblast

Organism: Homo sapiens
Source: Harmonizome dataset GeneRIF Biological Term Annotations
Set type: biological term
Association: gene-biological term associations from literature-supported statements describing functions of genes
Measurement: association by literature curation

A thin layer of ectoderm that forms the wall of many mammalian blastulas and functions in the nutrition and implantation of the embryo. (BRENDA Tissue and Enzyme Source Ontology, BTO_0001079)

Genes (359):
ABCC1, ABCC5, ABCG2, ACE2, ACKR5, ACSL3, ACVR2A, ADAM12, ADAM17, ADAM19, ADIPOQ, ADM, ADM2, AGTR1, AGTR2, AIFM1, AKT1, AKT3, APOH, ARHGDIB, ATG9B, ATP2B1, ATP2B2, ATP2B3, ATP2B4,
BAD, BAX, BCL2, BDNF, BIRC5, BMP4, BOK, C19orf33, C1QBP, C3, C4A, C6, CALB1, CALR, CAPN1, CASP14, CASP8, CCL11, CCL14, CCL2, CCL24, CCL26, CCL5, CCN1, CCN3,
CCR5, CD1D, CD200, CD200R1, CD274, CD276, CD44, CD82, CDC42, CDH1, CDH2, CDH5, CDKN1C, CDX2, CEACAM1, CEACAM5, CGA, CGB3, CHM, CLEC4M, CNR1, CNR2, CRABP2, CRH, CRHR1,
CRHR2, CRISP3, CSNK1D, CSPG4, CTNNA3, CTNNB1, CTTN, CUL1, CUL7, CX3CL1, CXCL1, CXCL11, CXCL12, CXCL14, CXCL6, CXCL8, CXCR3, CXCR4, CYP19A1, DCN, DLX3, DPP4, EBI3, EDN1, EFNA1,
EGF, EGFR, EGLN2, EIF4E, ENG, EOMES, EPAS1, EPHB4, EPO, ERVFRD-1, ERVW-1, ESR1, ESR2, ESRRG, ESX1, ETS2, F3, FAS, FASLG, FBLN5, FBXW8, FGF10, FGF2, FLT1, FN1,
FUT7, FZD5, GADD45A, GALNT2, GCM1, GDF15, GH2, GJA1, GJA5, GNRH1, GNRHR, GRN, H19, HADHA, HBEGF, HFE, HGF, HIF1A, HLA-C, HLA-E, HLA-F, HLA-G, HLX, HMOX1, HMOX2,
HPGD, HPSE, HRH1, HSD11B1, HSD11B2, HSPA8, HSPB1, HTRA1, HTRA3, HTRA4, IDO1, IFNG, IGF1, IGF2, IGF2BP3, IL10, IL11, IL11RA, IL12A, IL17A, IL17RA, IL1B, IL6, IL6ST, ILK,
INHA, INHBA, INHBB, INSL4, ISCU, ITGA1, ITGA4, ITGA5, ITGAV, ITGB1, ITGB3, JAK2, KCNIP3, KCNN3, KISS1, KLF8, KLRK1, L3MBTL1, LEP, LGALS1, LIF, LIN28A, LNPEP, LVRN, MALAT1,
MAPK1, MAPK14, MAPK3, MET, MFSD2A, MGAT5, MIR106A, MIR125B1, MIR144, MIR17HG, MIR18A, MIR195, MIR210, MIR29B1, MIR363, MIR378A, MIR675, MMP1, MMP14, MMP2, MMP26, MMP9, MSTN, MTA1, MTA3,
MTOR, MUC1, MUC15, MUC16, MYC, NAP1L4, NEUROD1, NEUROD2, NFE2L2, NFKB1, NLRP7, NME1, NOD1, NOD2, NODAL, NOMO1, NOS2, NOS3, NR1H2, NR1H3, NR3C1, NR4A1, NRP1, NTRK2, OSBPL5,
P4HB, PAEP, PAPPA, PARD6A, PDLIM1, PGF, PIBF1, PLAC1, PLAU, PLIN2, PML, PPARG, PPM1A, PRKACA, PRL, PRLR, PROK1, PRSS8, PSMB9, PTEN, PTGER1, PTGER2, PTK2, PTX3, RAC1,
RETN, RHOA, ROCK1, RPSA, RXRA, S1PR1, SCNN1A, SCNN1B, SCNN1G, SELL, SFRP4, SHBG, SIGLEC6, SLC11A2, SLC1A5, SLC22A5, SLC26A4, SLC2A1, SLC2A3, SLC52A1, SLC5A5, SLC6A2, SLC6A6, SMAD2, SMAD3,
SMAD4, SMURF2, SNAI1, SOCS3, SOX2, SPARC, SPRY2, SST, SSTR2, STARD7, STAT1, STAT3, STMN1, STOX1, SWAP70, TCF7L2, TERT, TFAP2A, TFAP2C, TFPI, TFPI2, TFRC, TGFB1, TGFB3, TGFBR1,
TGFBR3, TGIF1, TGM2, TIMP1, TIMP2, TIMP3, TJP1, TLR10, TLR2, TLR3, TLR4, TLR5, TLR9, TNF, TNFRSF6B, TNFSF14, TP53, TP63, TPBG, TPM4, TRO, TSLP, TTPA, TTR, UCN,
UCN2, UCN3, USF1, USF2, VEGFA, VEGFC, XIAP, YWHAQP4, YY1
